# xenobiotic transport across blood-brain barrier

Organism: Danio rerio
Source: Gene Ontology annotations
Aspect: biological process
Evidence codes: IBA biological aspect of ancestor

The directed movement of a xenobiotic through the blood-brain barrier.

Genes annotated directly (1):
- abcg2d (ATP binding cassette subfamily G member 2 (JR blood group)): involved in, IBA

Identifier: GO:1990962
Parent terms: is a xenobiotic transport; is a transport across blood-brain barrier
